Pyrobaculum arsenaticum DSM 13514: curated Gene Ontology annotations
Source: UniProt-GOA
Evidence codes: ISS sequence or structural similarity

ribonucleoside triphosphate phosphatase activity (molecular function, GO:0017111)
- Pars_0872 (Probable inosine/xanthosine triphosphatase): enables, ISS
